# L-3-cyanoalanine synthase activity

Organism: Caenorhabditis elegans
Source: Gene Ontology annotations
Aspect: molecular function
Evidence codes: IDA direct assay; IEA electronic annotation

Catalysis of the reaction: L-cysteine + HCN = sulfide + L-3-cyanoalanine.

Genes annotated directly (1):
- cysl-2 (Bifunctional L-3-cyanoalanine synthase/cysteine synthase): enables, IDA PMID:24100226; IEA

Identifier: GO:0050017
Parent terms: is a carbon-sulfur lyase activity
